Organism: Homo sapiens
Source: Enrichr library DisGeNET
Set type: genes associated with a disease
Resource: https://www.disgenet.org

Genes (15):
- AGPAT2 (1-acylglycerol-3-phosphate O-acyltransferase 2)
- AIP (AHR interacting HSP90 co-chaperone)
- BSCL2 (BSCL2 lipid droplet biogenesis associated, seipin)
- CAV1 (caveolin 1)
- CDKN1A (cyclin dependent kinase inhibitor 1A)
- CDKN1B (cyclin dependent kinase inhibitor 1B)
- CDKN2B (cyclin dependent kinase inhibitor 2B)
- CDKN2C (cyclin dependent kinase inhibitor 2C)
- FOS (Fos proto-oncogene, AP-1 transcription factor subunit)
- GNAS (GNAS complex locus)
- GPR101 (G protein-coupled receptor 101)
- INSR (insulin receptor)
- MEN1 (menin 1)
- PPARG (peroxisome proliferator activated receptor gamma)
- PRKAR1A (protein kinase cAMP-dependent type I regulatory subunit alpha)

Gene list: Growth hormone excess
